Gene set: Genital dwarfism
Species: Homo sapiens
Database: Enrichr library Rare Diseases AutoRIF ARCHS4 Predictions
Set type: genes associated with a disease
Resource: https://amp.pharm.mssm.edu/geneshot/

Genes (200):
A2M, ABCC2, ABL1, ACIN1, ACSL4, ACSS3, ADGRA3, AGT, AHCY, AHSG, AJUBA, ALDH4A1, AMBP, AMOTL1, ANKRD52, AP3D1, APOA2, APOB, APOH, APOM, ARFGAP1, ARHGAP35, ARHGEF40, ASAP3, ASGR1,
ASGR2, ASXL1, ATRN, B4GALT2, BAG6, BCAR1, BPIFB2, C2orf72, C4A, C5, CALU, CARM1, CD276, CDC42BPB, CDC42EP1, CDK5RAP2, CFI, CHAF1A, CHD4, CHPF, CHST3, CKAP4, CNOT12, COL16A1, COL18A1,
COL27A1, COL4A5, CRLF1, CTB-50L17.10, CUL7, DAG1, DDB1, DHCR7, DOCK1, DUSP9, EPB41L2, EPHB4, ERF, ETV4, EVC, EXT1, F2, F5, FERMT2, FGA, FGFR4, FGG, FKBP10, FN1, FNDC3B,
FRAS1, FSTL1, FTCD, GANAB, GAS1, GCN1, GLDC, GPC3, GPT2, GTF3C1, HCFC1, HDLBP, HMGA2, HUWE1, IGF2BP1, IGF2BP2, IGFBP1, ILF3, IPO5, IQGAP3, ISM2, ITGB5, ITIH2, ITIH3, KDELR1,
KHSRP, KIRREL1, KPNB1, LAMB1, LAMB2, LAMC1, LMNB2, LRP1, LRP5, LRP6, LSS, LZTS2, MOGS, MRC2, MST1, MST1P2, MTOR, MXRA8, MYH10, NAV2, NDST1, NFATC4, NFE2L1, NID1, NOMO1,
NOP9, NSD2, NT5DC2, OBSL1, P4HB, PAH, PDIA4, PHF13, PLCG1, PLOD1, POFUT2, POR, PROC, PRODH2, PRRC2A, PTBP1, PTK7, PTPN14, PTPRK, PTPRS, QPRT, RAD23B, RAI14, RBPMS, RRBP1,
SCARF2, SEC23A, SELENON, SEMA4G, SEPTIN10, SERPINA5, SERPINA7, SERPIND1, SERPINF1, SERPINF2, SERPINH1, SH3BP4, SH3PXD2A, SH3PXD2B, SLC12A4, SLC38A2, SLC38A3, SLC39A14, SLC39A7, SLC4A2, SMARCA1, SMARCD1, SMLR1, SMO, SMPD4,
SNX33, SPINDOC, STAU1, SUPT6H, SYDE1, TBC1D16, TBX3, TEAD1, TEAD2, TEAD3, TF, TM9SF4, TRAM2, TRIM28, TTYH3, UBFD1, UBR4, UGT2B10, VASN, WWC2, YAP1, ZBTB12, ZC3H7B, ZCCHC14, ZMYM3
